Organism: Sus scrofa
Source: Gene Ontology annotations
Aspect: molecular function
Evidence codes: IEA electronic annotation

Genes annotated directly (1):
- PYGL (glycogen phosphorylase L): enables, IEA

Further genes annotated to more specific terms (1):
APRT

GO term: purine nucleobase binding
Binding to a purine nucleobase, an organic nitrogenous base with a purine skeleton.
Identifier: GO:0002060
Synonyms: purine base binding
Parent terms: is a nucleobase binding
Child terms with annotated genes: adenine binding (1)
